Organism: Homo sapiens
Source: CellMarker 2.0
Tissue: Cardiac atrium
Condition: normal

Marker genes (1):
- CD96 (CD96 molecule): review (PMID 32403949)

Cell type: Leukocyte, Cardiac atrium
Cell Ontology: CL:0000738
Papers: Transcriptional and Cellular Diversity of the Human Heart. Circulation 2020 (PMID 32403949)
